# Retinal vascular changes and abnomalities

Organism: Homo sapiens
Source: Enrichr library PheWeb 2019
Set type: genes mapped to variants associated with a trait
Resource: http://pheweb.sph.umich.edu/

Genes (21):
ADAM29, AGMO, AKR7A2, AKR7A3, CHRM3, CNR1, CRNN, EHMT1, EIF3E, ELFN2, EXD3, GRM7, LARGE1, LRFN5, OPA1, PCGF5, PNPLA7, PRPF38B, RAPGEF5, SHISAL1, ZNF157
